Phenotype: Tracheal atresia
Species: Homo sapiens
Database: Human Phenotype Ontology gene annotations
Description: A congenital absence or considerable underdevelopment of the trachea such that communication between the larynx proximally and the alveoli of the lungs distally is lacking.
Identifier: HP:0100682
Parent terms: is a Tracheal stenosis

Genes with this phenotype in their diseases (4):
- GRIP1 (glutamate receptor interacting protein 1): Fraser syndrome 3 (OMIM:617667, 1/3)
- HYLS1 (HYLS1 centriolar and ciliogenesis associated): Hydrolethalus (ORPHA:2189, frequent)
- KIF7 (kinesin family member 7): Hydrolethalus (ORPHA:2189, frequent)
- MGP (matrix Gla protein): Keutel syndrome (ORPHA:85202, very frequent)
